Set: Signaling By FGFR1 R-HSA-5654736
Species: Homo sapiens
Database: Enrichr library Reactome 2022
Set type: genes taking part in a curated pathway
Resource: https://reactome.org/download-data

Genes (49):
ANOS1, BRAF, CBL, FGF1, FGF10, FGF13, FGF17, FGF18, FGF20, FGF22, FGF23, FGF3, FGF4, FGF5, FGF6, FGF8, FGF9, FGFR1, FGFRL1, FLRT1, FLRT2, FLRT3, FRS2, FRS3, GRB2,
HRAS, KL, MAPK1, MAPK3, MKNK1, NRAS, PIGU, PIK3CA, PIK3R1, PLCG1, PPP2CA, PPP2CB, PPP2R1A, PTPN11, RPS27A, SHC1, SOS1, SPRED1, SPRED2, SPRY2, SRC, UBA52, UBB, UBC
